CEBPB 20176806 ChIP-Seq MACROPHAGES Mouse
Mus musculus, Enrichr library ChEA 2022

Study: PMID:20176806
Set type: target genes near binding peaks of a transcription factor in ChIP experiments
Resource: https://maayanlab.cloud/chea3/

Genes (1492):
Flot2, Hvcn1, Mpzl2, Nr4a3, Slc36a2, Anapc1, Prkrip1, Galnt10, Vps37c, Shkbp1, S100a14, Ctrl, Fbxo34, Srl, Set, Ppia, Chd2, Adamts7, Glis2, Trim63, Fgl2, Trappc9, Rpl6, Atp1a4, Rfx2,
Rad54l, Rad9b, Tspan3, Flywch2, Senp2, Rph3al, Unc45b, Nfe2, Map3k9, Epas1, Camk1d, Xkr7, Arhgap12, Naga, Nsf, Ppox, Ankle2, Tulp4, Rxra, Dnm1, Tmbim6, Cox17, Traf7, Enpp3, Chchd2,
Plec, Gins4, Cacna1s, Ikzf1, Inpp4a, Picalm, B4galnt1, Tigd4, Amt, Gpsm1, Lman2l, Syngr1, Slc22a14, S1pr5, Ctse, Fgf6, Kcnb1, Psap, Gtpbp4, Slc46a2, Fmnl3, Dnajc8, Bach2, C2cd2l, Thoc1,
Ptprh, Ccdc28b, Ifng, Ephb3, Ppp2r3c, Creg2, St7, Acbd4, Mfsd6, Habp4, Rrh, Pdzd9, Smarcc2, Dnmt3a, Gatc, Igdcc3, Serpini1, Ptprj, Clec12a, Dhx33, Arid2, Cytip, Wbp2, Slc1a2, Thop1,
Cplx3, Atn1, Cxcr6, Ttc39c, Usp48, Abca2, Ptpro, Ppm1m, Gbp2, Hoxc8, Gtf3c2, Wbp11, Sar1a, Ifih1, Ugt1a1, Upk2, Abhd15, Mta3, Rinl, Diras2, Tmem53, Ubtd1, Trps1, Ooep, Pdcd1lg2,
Mppe1, Rsad1, Cyb5r3, Slc4a1, Calca, Ptpn11, Slc35f2, Usp6nl, Foxl2, Mmd2, Oscar, Snrpe, Plcb2, Fbxl14, Zzef1, S1pr4, Pcbp1, Tnip1, Gsdma, Mmp12, B3gnt2, Rps27a, Ptx3, Gadd45a, Grina,
Rtp1, Mex3b, Fa2h, Clps, Ube2h, Klb, Papln, Larp1, Npas2, Oxsr1, Xbp1, Sla, Sc5d, Eps8l1, Rab17, Fndc7, Mpp7, Nol7, Tmem209, Celsr2, Ccl2, Ift20, Fbxw11, Atp13a3, Gpr25,
Ubxn1, Tardbp, Tsn, Zcchc8, Daglb, Pip5kl1, Cnbp, Mitd1, Nptn, Stxbp1, Enthd1, Mrpl55, Txnrd3, Lmod1, Zbtb8os, Tnfrsf1a, Trmu, Eif4a1, Sec16a, Ubr2, Mamdc2, Ift57, Uros, Txlna, Ddx4,
Ube2g1, Cyp1b1, Golm1, Dapk2, Pglyrp4, Fbxw7, Slc25a24, Itprip, Akirin1, Nr3c1, Zmynd15, Gtf2b, Dhrs7b, Tnrc6a, Lta, Cyp17a1, Pck1, Stambpl1, Xpo5, Ythdf2, Batf3, Pyy, Trib1, Ccin, Tmem115,
Sh3bp5l, Cd244a, Ccndbp1, Cpvl, Abhd5, Baiap2, Aldh1b1, Tm4sf5, Pxmp4, Sntb1, Plekhg6, Psmd1, Ccrl2, Stx12, Phldb3, Akna, Dmp1, Dhdds, Atf7ip, Cdc42se1, Tagln2, Atl3, Phospho1, Wdr82, Oas2,
Cdc25b, Rbm17, Nt5c2, Sf1, Usp40, Haus1, Sin3a, Ica1l, Fcrla, Grin3b, Csf2, Hao1, Htr2b, Pom121, Bok, Swap70, Tmod4, Slamf9, Nherf1, Mxi1, Ccr3, Tatdn2, Slc15a3, Dchs1, Rdh11,
Rab14, Spatc1, Dse, Hk2, Mks1, Rbpms2, Gp5, Hcls1, Tomm6, Sst, Pdf, Dock2, Lyst, Ddhd1, Cct7, Tgif1, Nfat5, Cops3, Ppp1r8, Rxrb, Hspa5, Rsu1, Myoz3, Jmjd6, Trpc4ap,
Cyb561, Lcp2, Uhrf1, Bcl2l13, Pdia4, Timp2, Rock2, Sgcg, Ugt1a9, Hes5, Ndst3, Ehd3, Prkar2b, Maea, Mms19, Cbfa2t3, Atp11a, Plekhm2, Brd3, Stk11, Fbxl6, Ppib, Insl3, Nr6a1, Metrnl,
Gpcpd1, Snrpc, Ptger4, Tomm20l, Slc22a15, Mmp13, Bub1, Mip, Cdc25a, Sele, Dlx2, Magi2, Entpd1, Bcl9l, Nags, CLCA4, Syt11, Ccl3, Ppp2r5b, Nr1h3, Hsd17b2, Rcn2, Gan, Serpinb2, Pamr1,
Crtam, Ccdc92, Tbkbp1, Ptprs, Cxcr1, Fbxo32, Nrarp, Ugt1a10, Zc3h12c, Mc1r, Ssbp3, Tsku, Cbx8, Semg1, Cimip2b, Rnasek, Pon2, Ap1ar, Psmd11, Kcnab3, Itga8, Pnma3, Lima1, Ankrd48, Diras1,
Pag1, Tuba8, Il6, Ciz1, Slc20a1, Cct8, Rrp1, Tnfsf13b, Gca, Gas7, Anapc11, Map3k3, Poldip3, Mcm3, Gnrh1, Clec9a, Csnk1g2, Nckap5l, Fcrlb, Rrn3, Cacybp, Ephb4, Lrrc46, Ergic3, Apbb3,
Prdm16, Skp2, Gpr176, Med26, Snx8, Tns3, Gpm6b, Cd300e, Tmem120a, Atf4, Morf4l1, Cnksr3, Coq2, Igfbp6, Tbc1d9b, Slc43a2, Tnxb, Gstk1, Cdk2ap2, Rbm44, Klf6, Sh3pxd2b, Rnf166, Mcrs1, Agbl5,
Sema4a, Rph3a, Neurl4, Taf15, Bhlhe23, Tmem212, Il17b, Tmc6, Hnf1a, Mto1, Nhlh2, Pef1, Spic, Ciapin1, Hsd17b3, Sestd1, Ndrg4, Gfra4, Nlrp5, Nfyb, Ifrd2, Mbd6, Hepacam, Tgfbr1, Fbxl5,
Rhbdl1, S100a4, Btn1a1, Akap10, Dennd4b, Atg4d, Rnf43, Phf7, Daam2, Coro1b, Stat4, Alg9, Pom121l2, Sbno2, Lrrc8c, Rb1cc1, Dnd1, Bace2, Eif2ak3, Anxa3, Gtf2e2, Zfp91, Rps6kl1, Dffa, Qtrt1,
Slit1, Egln3, Mapre3, Cd28, Slc35e4, Rexo1, Slc16a13, Mrps14, Rbm28, Arrb2, Usf1, Aspscr1, Cdc6, Pcgf6, Pik3c2b, Aip, Phf19, Ppan, Dnm3, Rtn4, Lmnb2, Polrmt, Cep78, Cux2, Map6d1,
Kat5, Gstm2, Zhx2, Casq1, Dpcd, Avpi1, Nsmaf, Ep300, Gpx7, Etnk1, Wdr70, Zc3hav1, Agpat2, Chia1, Mef2a, Fbxo48, Cradd, Wdr24, Shc2, Arhgdib, Rnpep, Sp140, Pla2g3, Ttc19, Arhgap26,
Rps6kb1, Top2a, Txn2, C1qtnf4, Eif3j1, Etv6, Cnpy2, Paqr7, Gpr137, Unc119, Klhdc9, Pcsk7, Prr15l, Ap1s1, Atoh7, Gja10, Nfyc, Pipox, Stox2, Trex2, Wee1, Rprd1b, Rela, Carm1, Ankrd40,
Tpd52, Jun, Srgn, Ash1l, Rhoh, Il1r1, Mmp21, Phf2, Tlr6, Rab20, Adipoq, Prkd3, Vim, Shisa5, Slc16a3, Ccl7, Wwox, Snx11, Sox30, Rab33b, Ing1, Itpkb, Cdc37, Pacsin2, Rpp38,
Nsmce1, Dgat1, Mapkapk5, Peli1, Kcnn3, Tmigd1, Ptgis, Pygo1, Rtn4rl1, Dock3, Mllt6, Gstt4, Utp6, Snrnp27, Kpna3, Cnot8, Map4k2, B9d1, Prtn3, Tnfsfm13, Actrt2, Sag, Tmem107, Rnd1, Xcr1,
Gbgt1, Gnaq, Rapsn, Nckipsd, Gorasp1, Ankfy1, Thnsl2, Atp6v1f, Fam131c, Mreg, Clec4d, Cd36, Ssb, Stx8, Slc9a1, Snx22, Mgat5, Atf6, Tbc1d2, Epn3, Uhmk1, Rgs19, Smarcd1, Kif12, Il10rb,
Inpp5e, Tmem71, Rapgef1, Mpz, Vwf, Sec14l5, Tmem144, Tuba1a, Slc25a44, Nipal1, Plekhg1, Psmd5, Tns1, Tekt1, Tnip2, Arid3b, Tdrd9, Vps29, Itgb2, Lox, Zp3, Tsfm, Anp32e, Cln8, Map2k3,
Clasp1, Actl9, Tlk1, Gnat2, Rrp7a, Dvl2, Tcn2, Gcc1, Eif5a, Mmp27, Lix1, Mtmr3, Cep350, Ndst1, Spag4, Fas, Gcnt3, Capza2, Ly96, Chadl, Plxnb2, Vtcn1, Pdss1, Plxnd1, Rasgrp1,
Lfng, Bhlhe41, Rab37, Gchfr, Mertk, Aaas, Gemin8, Son, Cacnb1, Cdnf, Scn4b, Ube2d2a, Tnnc1, Cox6a1, Serpinb5, Tbk1, Ahnak, Acaca, Larp4b, Dnajc5, Col23a1, Vamp5, Ipp, Hgs, Polr2e,
Fam174a, Tmem126b, Cyp4b1, Wnt2b, Tmem154, Spint4, Lin28a, Clic6, Dnajc16, Wdsub1, St6galnac5, Hnrnpf, Pcsk1, Diablo, Casp4, Gpt, Abtb2, Nqo2, Igsf3, Tpsb2, St8sia2, Mocs1, Uqcr10, P4ha1, Pigq,
Rrp12, Dqx1, Ube2d1, Trpv2, Pnrc2, Zpbp, Cmas, Ets2, Actr3, Klhdc10, Cebpb, Cpsf4l, Bace1, Btg1, Dynll1, Klhl18, Rgs9, Mpeg1, Vps26a, Slco3a1, Map3k2, Usp7, Smurf2, Pten, Angpt1,
Lta4h, Trip6, Map3k8, Ufc1, Ssx2ip, Cdc123, Trip4, Slc35a4, Sin3b, Hormad1, Mdk, Ifnb1, Mapkbp1, Tmem14c, Cul2, Lasp1, Tex11, Col7a1, Bahd1, Hlx, Lgals9, Zfr2, Itih2, Capn2, Arhgap25,
St3gal1, Nlrx1, Cops4, Xkr5, Gxylt1, Bglap, Casp6, Tcfl5, Tekt4, Jak2, Thap4, Adap2, Gdap1, Timm13, Rpl3l, Eif4e3, Exoc6, Ube2o, Nagk, Pgk1, Alpl, Nudt3, Btbd17, Fmnl2, Csrnp1,
Enah, Mtmr4, Cdh3, Rasa3, Nme4, Dock8, Pparg, Irs2, Hdac4, Nup155, Gfm1, Zbtb17, Sync, Proc, Snx20, Il6st, Cry2, Ybx1, Tpr, Adat1, Gprc5c, Rgl1, Dpy19l4, Med21, Hipk1,
Socs6, Rsl1d1, Eif2ak4, Ttc24, Cdk7, Cc2d1b, Abo, Degs1, Slc4a9, Hmgcs2, Arhgef2, Phyh, Cdk2ap1, Itgb3, Il15ra, C1rl, Magohb, Kif5b, Gne, Ing3, Ctnnbip1, Rab3d, Tomm22, Svil, Vezf1,
Naa25, Dusp28, Klhl23, Klhdc8a, Inpp5k, Derl1, Kctd5, Rassf8, Med18, Vps28, Zbtb24, Ccdc102a, Gna13, Dock7, Hkdc1, Cbfa2t2, Pdc, Gpr3, Npc2, Thra, Dock6, Sh2d2a, Rpf2, Lgals3, Rab3il1,
Mlxip, Bet1, Pla2g2c, Rheb, Epcam, Casp1, Sipa1l2, Usp17lc, Cd6, Capn9, Pld1, Fbxl20, Aurkb, Nbl1, Psph, Padi4, Romo1, Rbp7, Coro2a, Slc30a2, C1qtnf1, Fbxo22, Echdc3, Stub1, Dll1,
Glo1, Sp1, Prrg4, Ccl4, Mthfd1l, Pdxp, B4galt3, Igsf8, Nob1, Zap70, Ggta1, Fmnl1, Stoml2, Dcaf15, Sdr9c7, Hspb7, Mrc1, Galnt6, Usp18, Atp2b1, Pabpn1l, Fbxo24, Rassf2, Pcdhgc4, Apof,
Ogfrl1, Tmem87a, Prss23, F7, Cnih4, Spsb1, Alkbh3, Ntrk1, Asf1b, Gna11, Tbxas1, Adipor2, Med9, Nvl, Ndst2, Chst12, Zc3hav1l, Cenph, Ccr1, Chit1, Krt80, Otop3, Myo1c, Myo1e, Nxn, Serpinb9,
Prcp, Alkbh5, Kcnj9, Pex7, Arid3a, Psmc3ip, Cnr2, Rnf123, Usp22, Prmt2, Mrps17, Cox7a2, Recql4, Lime1, Capn1, Cul1, Crygd, Anapc5, Atp6v1g3, Pm20d1, Rufy4, Pkn1, Ttc27, Itga5, Dnajb12,
Mpv17, Inpp5f, Cxcr5, B3gnt4, Pole, Chrm4, Btc, Vti1b, Cish, Irf6, Polh, Inpp4b, Clec1a, Pex19, Gdf3, Rgs1, Txk, Rnf149, Il21, Brf2, Lmo1, Rab4a, Cfap184, Tmem184b, Hax1,
Cldn23, Efna2, Taf1d, Tctn3, Myh9, Gpr84, Nf1, Ppt1, Rangap1, Tekt3, Pla2g2f, Urgcp, Snapc5, Mmp8, Pdrg1, Lrrc57, Faim, Slc35a3, Lyn, Zswim3, Mnd1, Nudc, Cldn11, Rbm39, Col1a1,
Acrbp, Gadd45b, Chrac1, Gsn, Rapgef6, Mnat1, Rab11a, Ankrd52, Mgrn1, Cnot4, Ptpn6, Plcd3, Ramp1, Fscn2, Rcc2, Aim2, Vwa3a, Ube2b, Ano10, Zan, Tatdn3, Far1, Tnfsf13, Pfdn5, Rb1,
Vwa5b2, Fut4, Notch1, Tex14, Entpd7, Anln, Atp6v0d2, Rpl29, Tob2, Evi2b, Orm2, Lrrc3, Fnta, Cd44, Mtrf1l, Serpinc1, Pid1, Mapk9, Tmed4, Slc38a2, Ercc8, Ebag9, Srpk1, Usp27x, Atp8b2,
Suv39h2, Fgfbp3, Phlda1, Prkaa1, Kcmf1, Lair1, Evi5, Cd68, Gcc2, Plek, Apobec4, Abr, Slc25a17, Cltc, Cln6, Xylt2, Slc39a13, Kif3a, Spred2, Apbb1ip, Tbrg4, Insrr, Npy, Setd7, Necap1,
Ndufs3, Ddx56, Rassf4, Mrpl33, Pde6h, Smap2, Blvra, Gtf3c3, Ksr1, Slc2a4, Kif1b, Tnfrsf11a, Evi5l, Gdi2, Atp6v1c1, Dclre1a, Hdhd3, Efcab5, Ror1, Ror2, Igsf9, Eef1a2, Cnp, Prnd, Triobp, Rpl23,
Sesn2, Icam2, Stim2, Rabepk, Csgalnact2, Pgf, Cant1, Parvg, Ptpn12, Hmbs, Islr2, Ltc4s, Tlx2, Mttp, Atp13a2, Itln1, Masp1, Ndrg1, Cnn2, Tspo, Ggnbp2, Fnip2, Tacr2, Mthfsd, Adam12,
Cct4, Htra2, Fam186b, Scn3b, Tcirg1, Lilrb4a, Keap1, Synpo2l, Birc3, Gss, Tbc1d8, Rps14, Ubb, Ncf4, Med23, Psmc3, Tmprss9, Zfpl1, Pi15, Dnajc28, Hpd, Fbxo11, Gng13, Tmem11, Ager,
Gfra3, Rimkla, Irf5, Pirb, Mal, Sell, Rps19bp1, Fam3a, Igfbp4, Olig1, Pcdhga5, Dbnl, Yaf2, Bbs1, Dhps, Cdh15, Pik3r5, Lrp6, Ctsk, Cpa3, Gabarapl1, Ankrd49, Pds5b, Rpe, Hgf, Met,
Dram1, Hip1, Timm8b, Mcam, Nav1, Aqp3, Clec12b, Ppa1, Evl, Ccdc81, Myo1a, Batf2, Cd9, Aqp8, Kif20a, Rtn3, Adrb3, Zc3h14, Ighmbp2, Smtnl1, Mnt, Dusp1, Cndp1, Btn2a2, Adipor1,
Creb5, Vsx1, Smcr8, Thap7, Fam53a, Abcd2, Cd2ap, Kdm6b, Foxp1, Sulf2, Ehbp1l1, Anxa4, Osm, Mrpl11, Rtkn, Cd300c, Ttl, Slc30a7, Rsbn1l, Asah1, Map1lc3a, Iqcc, Per1, Slc27a2, Dock1,
Fabp2, Shcbp1, Aftph, Trem2, Cbr1, Ankrd45, Ndufa11, Lrrc43, Slc6a4, Sidt1, Stat6, St6gal1, Lcn2, Rac2, Lypd3, F2rl3, Pgd, Dctd, Tmem65, Mrpl28, Ptpn13, Sfn, Tead3, Golph3l, Msh6,
Lmf1, Kcnq4, Nedd4l, Cdk17, Vps11, Plekhh1, Prkaa2, Pik3cg, Rnf25, Ifit3, Rd3, Tfrc, Zzz3, Trim8, Muc1, Ddx3y, Rbms1, Alpk3, Star, Actr2, Col27a1, Cd3e, Klhl5, Dusp12, Ogfod2,
Dlat, Tmc8, Fzd7, Lzic, Tgfb1i1, Rasgrp2, Clcf1, Meis1, Znrf3, Afg2a, Cyp26a1, Rpn1, Stbd1, Armc5, Med4, Dusp15, Taok1, Rac1, Trnau1ap, Tyw2, Ank1, Hs3st2, Rspo4, Asgr2, Ecm1,
Fth1, Nploc4, Rps24, Nos2, Abca1, Pgm1, Hck, Atad2, Vkorc1l1, Sf3b4, Heatr6, Dgkz, Il31ra, Cdx1, Gna12, Nod2, Tet1, Shc3, Pcolce, Eeig1, Tfpi2, Il10, Cerk, Clcn1, Podxl2,
Gpd1, Gnai3, Stk38, Agbl3, Adh4, Vipr1, Tac4, Crip3, Trim3, Serpinb7, Ankrd33, Slc61a1, Rgs13, Pla2g15, Xdh, Clcn5, Asph, Abcb11, Fabp5, Tjp3, Msln, Rel, Pigb, Rpl31, Nub1,
Mbd2, Itpripl1, Egr2, Nisch, Gng3, Chst5, Vsig8, Itgb7, Khk, Samd12, Neu2, Bcl6, Nphs2, Epm2aip1, Foxo1, Wdr18, Tm9sf4, Unk, Lrrk2, Pygb, Arf1, Prdm4, Evi2a, Ublcp1, Nmnat1,
Ankrd33b, Ap2b1, Ap2m1, Taf12, Acly, Nlrp3, Gabpb2, Tirap, Chrna9, Vasn, Dag1, Rbm4, Aloxe3, Kank3, Eif2b2, Arhgdia, Cmklr1, Decr2, Tnfaip8, Jarid2, Dnase1l2, Pggt1b, Manbal, Camk1, Trim16,
Cdca3, Lsm12, Dgka, Duox1, Wdr11, Pfkm, Rap1b, Ap4s1, Ramp2, Ankrd42, Pigm, Snapc2, Cs, Ikzf3, Thbs1, Pnpt1, Ly6e, Helb, Ndufaf1, Tuba1c, Mrps31, Susd1, Lamp1, Gas2l1, Anxa1,
Rhot2, Rps27l, Gtf3c5, Prdm1, Slfn5, Slc22a13, Il17re, Csf2rb, Sctr, Npffr1, Scrib, Gstm1, Srebf2, Pias1, Psen2, Tnpo3, Chrna2, Zfat, Mtmr11, Btnl4, Arhgef11, Tdrd7, Ypel2, Nfam1, Pear1,
Pla2g2e, Tppp, Cwf19l2, Slc25a20, Ecd, Dlgap4, Kcng3, Trpm2, F10, Abcf1, Clec2d, Gpbar1, Phgdh, Phf23
